# ZNF354C (zinc finger protein 354C)

Organism: Homo sapiens
Source: ChEA3, ARCHS4 co-expression library
Content: the 300 genes whose expression follows the factor's most closely across public RNA-seq samples

Co-expressed genes (300):
SLC39A10, KIR2DS4, PURA, MPDZ, FNBP1L, KIDINS220, TUBB2B, RBFOX2, DPYSL5, MAP2, CEP170, TTC3, DYRK2, PTPRG, CDH2, NREP, ABI2, PKIA, RUFY3, CRMP1, ROBO1, TRIM2, ZNF532, WDFY3, GTF2I,
ST8SIA2, ADGRL2, TAOK1, DPYSL3, TUBA1A, GNG2, MAGED4B, KIF1B, TRIB2, SCRN1, QKI, SACS, MACF1, FZD3, PAFAH1B1, SEPTIN11, CLASP2, CAPRIN1, CACNA2D1, KLF12, CAND1, DCHS1, KDM5B, MAPK8, CLASP1,
NCAM1, AKT3, TCAF1, FAT3, PTPRS, FAT4, PANK3, ARHGAP21, MYEF2, PJA2, SPIN1, TMEFF1, ADGRL3, ANK2, SESN3, SERF2, LRCH2, CDON, CBX5, BLTP1, TNPO1, HSDL1, SMARCAD1, CHD9, TUBB3,
ANKRD50, DCLK2, OSBPL8, VWA8P1, SCARB2, IL17RD, MAGED4, MAGED1, MAT2A, EXOC5, NDFIP1, POU3F3, MLLT11, SMAD4, GRIA1, PRR13, PTAR1, WDR47, NOVA1, APC, EIF4G2, CSRNP3, PTPRD, VAMP8, ZNF704,
INA, PGAP1, MYH10, PJA1, TENM3, RHOT1P2, CIB1, ARHGAP5, DDX17, SYNGR2, DYNC1H1, DDX6, NUDT21, PFN2, DCLK1, KLHL9, PRELID1, TCF12, NCKAP1, GSK3B, WSB1, ZNF608, PNMA1, PBRM1, DHX40,
TUBB, NUCKS1, CLIC4, RCN1, DBN1, BMPR2, G3BP2, PCNX1, CAMSAP2, FSTL1, RC3H2, TNKS, CREB1, DST, KIF5B, TMEM47, RBM12B, RGMB, SALL2, HNRNPK, AUTS2, SOX11, CSDE1, MACROH2A2, SPRED1,
OAZ1, GTF2IP4, PBX3, CCDC14, GSTA4, ZNF618, TMSB15A, FUT9, FAR1, ZNF91, DICER1, DCAF7, PPP1CA, WDR82, SHC3, MSH6, RTL6, PEX1, ZNF536, SEPTIN2, REEP1, STOX2, DPYSL4, NELL2, SPTAN1,
KLHL11, CAMSAP1, PEG10, ZMYND11, FUBP1, APBB2, GUCY1A2, UCHL1, ZDHHC17, FEM1B, PSMB3, PCDHB2, HMGCR, LMAN2, SGCB, ENAH, S100A11, TEAD1, ZFYVE9, AFF4, CYBA, PCNX4, MAP4K4, ZNF300, MIB1,
EXOC6B, RAP2A, DYNC1LI2, NANS, ARMCX2, RCOR2, PFN1, NBEA, PYGO1, CLIC1, EPHA3, SLC25A5, ARRDC3, PCDHGB6, MTCL3, ATP9A, ZBTB37, CRACD, XPR1, SYNE2, PSME2, USP9YP5, RABGAP1, UBXN7, EIF6,
TRIO, MAP4K5, AKAP11, COX4I1, ARHGEF12, ZNF260, ATP2B4, PREX2, AURKAIP1, HSPA13, ZNF521, PTK2, ELMOD2, HNRNPH3, HDAC2, ARPC1B, TMTC2, ATP5MC1, PCDHGB7, KRTAP5-14P, NEO1, ZNF737, TRIM60P10Y, FAM168A, LTBR,
NMTRS-TGA3-1, IGHD1-1, IGHD1-14, IGHD1-20, IGHD1-26, IGHD1-7, IGHD1OR15-1A, IGHD1OR15-1B, IGHD2-21, IGHD4-11, IGHD4-17, IGHD4-23, IGHD4-4, IGHD4OR15-4A, IGHD4OR15-4B, IGHD5-12, IGHD5-18, IGHD5-24, IGHD5-5, IGHD5OR15-5A, IGHD5OR15-5B, IGHD6-13, IGHD6-19, IGHD6-25, IGHD6-6,
IGHD7-27, IGHVIII-22-2, TRBD1, TRDD1, TRDD2, TRDD3, ELOCP4, RO60, IGHD3OR15-3A, IGHD3OR15-3B, KIAA0408, ELOCP13, LRP6, ADGRB3, YWHAQ, YWHAEP2, POLD4, PRKAR1A, YLPM1, TUB, RCN2, RAB23, PHIP, ZNF248, TSPY16P
